Organism: Homo sapiens
Source: Enrichr library lncHUB lncRNA Co-Expression
Set type: genes whose expression correlates most with the named gene across public RNA-seq samples
Resource: https://amp.pharm.mssm.edu/lnchub/

Genes (100):
- ADGRF4 (adhesion G protein-coupled receptor F4)
- AHNAK2 (AHNAK nucleoprotein 2)
- AJUBA (ajuba LIM protein)
- ALOXE3 (arachidonate epidermal lipoxygenase 3)
- BNC1 (basonuclin zinc finger protein 1)
- C11orf91 (chromosome 11 open reading frame 91)
- CCDC198 (coiled-coil domain containing 198)
- CDH3 (cadherin 3)
- CERS3 (ceramide synthase 3)
- CFAP251 (cilia and flagella associated protein 251)
- CLCA2 (chloride channel accessory 2)
- COL17A1 (collagen type XVII alpha 1 chain)
- CREB5 (cAMP responsive element binding protein 5)
- CTSC (cathepsin C)
- CYP27C1 (cytochrome P450 family 27 subfamily C member 1)
- DEFB103A (defensin beta 103A)
- DEFB103B (defensin beta 103B)
- DSG1 (desmoglein 1)
- DUSP7 (dual specificity phosphatase 7)
- EFNB1 (ephrin B1)
- FGFBP1 (fibroblast growth factor binding protein 1)
- FOSL1 (FOS like 1, AP-1 transcription factor subunit)
- FSCN1 (fascin actin-bundling protein 1)
- GJB2 (gap junction protein beta 2)
- GJB3 (gap junction protein beta 3)
- GJB5 (gap junction protein beta 5)
- GJB6 (gap junction protein beta 6)
- GNAI1 (G protein subunit alpha i1)
- GSDMC (gasdermin C)
- GSDME (gasdermin E)
- HEPHL1 (hephaestin like 1)
- HTR7 (5-hydroxytryptamine receptor 7)
- IFFO2 (intermediate filament family orphan 2)
- IL1A (interleukin 1 alpha)
- IL20RB (interleukin 20 receptor subunit beta)
- IL36RN (interleukin 36 receptor antagonist)
- ITGA3 (integrin subunit alpha 3)
- ITGA6 (integrin subunit alpha 6)
- KCTD11 (potassium channel tetramerization domain containing 11)
- KLC3 (kinesin light chain 3)
- KLK9 (kallikrein related peptidase 9)
- KRT14 (keratin 14)
- KRT16 (keratin 16)
- KRT17 (keratin 17)
- KRT3 (keratin 3)
- KRT6A (keratin 6A)
- KRT6B (keratin 6B)
- KRT6C (keratin 6C)
- KRT72 (keratin 72)
- KRT75 (keratin 75)
- KRT76 (keratin 76)
- KRTDAP (keratinocyte differentiation associated protein)
- LAMA3 (laminin subunit alpha 3)
- LAMB3 (laminin subunit beta 3)
- LAMC2 (laminin subunit gamma 2)
- MAP7D1 (MAP7 domain containing 1)
- MEAK7 (MTOR associated protein MEAK7)
- NIPAL4 (NIPA like domain containing 4)
- NRG1 (neuregulin 1)
- P3H2 (prolyl 3-hydroxylase 2)
- PANX1 (pannexin 1)
- PGAM1 (phosphoglycerate mutase 1)
- PGAM4 (phosphoglycerate mutase family member 4)
- PLA2G4E (phospholipase A2 group IVE)
- PLD2 (phospholipase D2)
- PLD4 (phospholipase D family member 4)
- PLEK2 (pleckstrin 2)
- PNLIPRP3 (pancreatic lipase related protein 3)
- PPARD (peroxisome proliferator activated receptor delta)
- PPP2R2C (protein phosphatase 2 regulatory subunit Bgamma)
- PPP2R3A (protein phosphatase 2 regulatory subunit B''alpha)
- PRNP (prion protein (Kanno blood group))
- PTGFRN (prostaglandin F2 receptor inhibitor)
- PTHLH (parathyroid hormone like hormone)
- RHOD (ras homolog family member D)
- RNASE7 (ribonuclease A family member 7)
- RPS6KA4 (ribosomal protein S6 kinase A4)
- S100A2 (S100 calcium binding protein A2)
- SACK1A (scaffolding CK1 anchoring protein A)
- SACK1G (scaffolding CK1 anchoring protein G)
- SDR9C7 (short chain dehydrogenase/reductase family 9C member 7)
- SERPINB5 (serpin family B member 5)
- SFN (stratifin)
- SH2D5 (SH2 domain containing 5)
- SLC10A6 (solute carrier family 10 member 6)
- SLC2A9 (solute carrier family 2 member 9)
- SOX15 (SRY-box transcription factor 15)
- SPRR1B (small proline rich protein 1B)
- STK17A (serine/threonine kinase 17a)
- STON2 (stonin 2)
- TENM2 (teneurin transmembrane protein 2)
- THSD1 (thrombospondin type 1 domain containing 1)
- TM4SF19 (transmembrane 4 L six family member 19)
- TM4SF19-DYNLT2B (TM4SF19-DYNLT2B readthrough (NMD candidate))
- TNFAIP1 (TNF alpha induced protein 1)
- TNFRSF12A (TNF receptor superfamily member 12A)
- TRPV3 (transient receptor potential cation channel subfamily V member 3)
- TUBA4A (tubulin alpha 4a)
- TUBB6 (tubulin beta 6 class V)
- ULBP2 (UL16 binding protein 2)

Gene set: LINC01322
